Organism: Mus musculus
Source: Gene Ontology annotations
Aspect: biological process
Evidence codes: IDA direct assay; IEA electronic annotation; IMP mutant phenotype

Genes annotated directly (5):
- Cops7a: involved in, IEA
- Cops7b: involved in, IEA
- Cops8: involved in, IEA
- Tespa1 (thymocyte expressed, positive selection associated 1): involved in, IMP PMID:22561606
- Wnt3a (WNT family member 3A): involved in, IDA PMID:17569865

GO term: COP9 signalosome assembly
The aggregation, arrangement and bonding together of a set of components to form a COP9 signalosome.
Identifier: GO:0010387
Parent terms: is a protein-containing complex assembly
